Gene list: PMC4362302-peerj-03-830-s006.xls-Sheet1-Upstream Regulator analysis-Up-regulated Genes
Species: Homo sapiens
Database: Enrichr library Rummagene signatures
Study: PMC4362302
Set type: gene sets mined from supplementary tables of open-access papers
Resource: https://rummagene.com/

Labelled up (31):
APP, CD24, ERBB2, ESR2, FOS, FOXO1, HOXA9, IFNA1, IFNA10, IFNA13, IFNA14, IFNA16, IFNA17, IFNA2, IFNA21, IFNA4, IFNA5, IFNA6, IFNA7, IFNA8, IFNG, MAPT, MYCN, NFKBIA, NR3C1,
NR3C2, PGR, PPARA, PSEN1, TNF, TNFSF10
